MXD4 (MAX dimerization protein 4) (part 2 of 2)
Homo sapiens, TFLink, small- and large-scale evidence

Targets, continued:
NCR3LG1, NDC80, NDE1, NDEL1, NDFIP1, NDOR1, NDRG1, NDRG3, NDST1, NDST2, NDUFA10, NDUFA11, NDUFA3, NDUFAB1, NDUFAF1, NDUFAF3, NDUFAF4, NDUFAF5, NDUFAF6, NDUFAF7, NDUFB1, NDUFB10, NDUFB9, NDUFC1, NDUFC2,
NDUFC2-KCTD14, NDUFS6, NDUFS8, NDUFV2, NDUFV3, NECAB3, NECAP1, NECTIN1, NECTIN2, NEDD1, NEDD4L, NEDD8, NEDD8-MDP1, NEDD9, NEIL3, NEK10, NEK2, NEK3, NEK5, NEK6, NEK7, NEK9, NELFA, NELFCD, NEMP1,
NEMP2, NES, NET1, NETO2, NEU1, NEU4, NEURL2, NEURL3, NEURL4, NEUROD4, NEXN, NF2, NFATC3, NFE2L1, NFE2L2, NFIB, NFIL3, NFKB2, NFKBIA, NFKBIB, NFKBID, NFKBIL1, NFKBIZ, NFS1, NFU1,
NFX1, NFXL1, NFYC, NGLY1, NHERF2, NHLRC1, NHLRC3, NHP2, NHSL1, NHSL3, NICOL1, NID1, NIFK, NIM1K, NINJ1, NIP7, NIPA1, NIPAL1, NIPAL3, NIPBL, NIPSNAP2, NISCH, NIT1, NKAIN1, NKAIN4,
NKAP, NKIRAS1, NKIRAS2, NKPD1, NKX3-2, NLE1, NLGN2, NLRC5, NMBR, NMD3, NME1, NME2, NME4, NME6, NMRAL1, NMT1, NNT, NOA1, NOB1, NOC2L, NOC3L, NOC4L, NOCT, NOD1, NOL10,
NOL11, NOL12, NOL4L, NOL6, NOL7, NOL8, NOL9, NOLC1, NOM1, NOMO1, NOMO2, NOMO3, NOP10, NOP14, NOP16, NOP2, NOP56, NOP58, NOP9, NOPCHAP1, NOS3, NOSIP, NOTUM, NOXA1, NPAT,
NPC1, NPC2, NPDC1, NPHP1, NPHP4, NPIPB2, NPL, NPLOC4, NPM2, NPM3, NPPB, NPRL2, NPRL3, NPTN, NQO1, NR0B2, NR1D1, NR1D2, NR1H2, NR1H3, NR2C2, NR2C2AP, NR2F6, NR4A3, NR6A1,
NRAS, NRBP1, NRIP1, NRL, NRM, NRSN2, NRXN2, NSD3, NSFL1C, NSG2, NSL1, NSMCE1, NSMCE3, NSMCE4A, NSMF, NSUN2, NSUN3, NSUN4, NSUN5, NT5C, NT5C3B, NT5DC3, NT5M, NTAN1, NTAQ1,
NTMT1, NUB1, NUBP1, NUBP2, NUBPL, NUCB2, NUCLEOLIN, NUDC, NUDCD1, NUDCD2, NUDCD3, NUDT1, NUDT15, NUDT17, NUDT18, NUDT22, NUDT7, NUDT8, NUDT9, NUF2, NUFIP1, NUFIP2, NUP107, NUP155, NUP188,
NUP205, NUP35, NUP37, NUP50, NUP54, NUP58, NUP85, NUP88, NUP93, NUP98, NUS1, NUSAP1, NUTM1, NXF1, NXN, NXT2, NYAP1, OAF, OAT, OAZ1, OAZ2, OBI1, OCEL1, OCRL, ODC1,
ODF2, OGDHL, OGFOD2, OGFOD3, OGFR, OGT, OIP5, OLA1, ONECUT1, ONECUT2, OPA1, OPLAH, OPRM1, ORC1, ORC3, ORC5, ORC6, ORMDL3, OSBP2, OSBPL11, OSBPL2, OSBPL9, OSCAR, OSCP1, OSER1,
OSGEP, OSGEPL1, OSMR, OST4, OTUB1, OTUD6B, OTUD7B, OTULIN, OVCA2, OXNAD1, OXSM, OXSR1, OXTR, P2RX4, P2RX6, P2RY2, P3H2, P3H3, P4HA1, P4HB, PA2G4, PAAT, PABIR1, PABIR2, PABPC1,
PABPC4, PABPN1, PACRG, PACRGL, PACSIN2, PACSIN3, PAFAH1B1, PAFAH1B2, PAFAH1B3, PAH, PAICS, PAIP1, PAIP2, PAK2, PALB2, PALM2AKAP2, PAM16, PANX1, PAQR4, PAQR8, PARG, PARK7, PARL, PARN, PARP1,
PARP10, PARP16, PARP3, PARPBP, PATL2, PATZ1, PAXIP1, PBDC1, PBK, PBRM1, PC, PCBP2, PCBP4, PCCA, PCCB, PCDH9, PCED1A, PCGF1, PCLAF, PCM1, PCMTD2, PCNA, PCNP, PCNX4, PCOLCE2,
PCSK1, PCSK4, PCSK6, PCSK7, PCSK9, PCYOX1L, PCYT2, PDAP1, PDCD2L, PDCD5, PDCD6, PDCD7, PDCL3, PDE11A, PDE12, PDE4C, PDE4DIP, PDE6D, PDE7A, PDE8A, PDGFB, PDGFC, PDHA1, PDHB, PDIA3,
PDIA4, PDIA5, PDIA6, PDIK1L, PDK1, PDK2, PDK3, PDLIM2, PDP2, PDPR, PDS5A, PDSS1, PDXDC1, PDXK, PDXP, PDZD11, PDZD7, PDZD8, PDZD9, PDZK1, PEBP1, PECR, PELP1, PEPD, PER1,
PERP, PES1, PET117, PEX1, PEX10, PEX14, PEX16, PEX26, PEX3, PEX39, PEX5, PEX5L, PFAS, PFDN2, PFDN5, PFDN6, PFKFB2, PFKFB3, PFKFB4, PFKL, PFKM, PFN1, PFN2, PGAM5, PGAP2,
PGAP6, PGBD1, PGBD3, PGBD4, PGBD5, PGD, PGF, PGGT1B, PGK1, PGP, PGRMC2, PGS1, PHACTR2, PHAF1, PHB1, PHB2, PHC3, PHF1, PHF13, PHF20, PHF23, PHF3, PHF5A, PHF7, PHKA1,
PHKA2, PHKB, PHKG2, PHLDA1, PHLDB2, PHOSPHO1, PI4K2B, PIAS1, PIAS2, PIAS3, PIAS4, PIBF1, PIDD1, PIERCE1, PIEZO1, PIGB, PIGBOS1, PIGC, PIGG, PIGH, PIGK, PIGO, PIGQ, PIGT, PIGU,
PIGW, PIH1D1, PIK3C2A, PIK3C2B, PIK3C3, PIK3CB, PIK3CD, PIK3IP1, PIK3R1, PIK3R3, PIK3R4, PIMREG, PINK1, PINX1, PIP4K2A, PIP4K2C, PIP4P1, PIP4P2, PIP5K1A, PIP5K1B, PISD, PITHD1, PITPNA, PITPNC1, PITRM1,
PITX1, PITX3, PJA1, PKD1, PKD2, PKIG, PKLR, PKM, PKMYT1, PKN2, PKP2, PKP4, PLA2G15, PLA2G4B, PLA2G4C, PLA2G4D, PLAA, PLAGL2, PLAT, PLBD2, PLCB1, PLCG1, PLCG2, PLCXD1, PLCXD2,
PLD3, PLD6, PLEC, PLEKHA4, PLEKHA8, PLEKHB1, PLEKHB2, PLEKHF2, PLEKHG4, PLEKHG5, PLEKHJ1, PLEKHM1, PLEKHM3, PLEKHO2, PLGRKT, PLIN2, PLIN4, PLIN5, PLK1, PLK3, PLLP, PLOD1, PLOD3, PLPBP, PLPP5,
PLXDC1, PLXNA3, PLXNB1, PMM1, PMM2, PMPCA, PMS2, PNKD, PNKP, PNMA1, PNO1, PNP, PNPLA2, PNPLA4, PNPLA6, PNPLA7, PNPLA8, PNPO, PNPT1, PNRC1, POC1A, POC5, PODXL2, POFUT1, POFUT3,
POGK, POGLUT1, POLD2, POLD3, POLDIP2, POLDIP3, POLE2, POLE3, POLE4, POLG2, POLH, POLI, POLL, POLM, POLN, POLR1A, POLR1B, POLR1C, POLR1F, POLR1G, POLR2B, POLR2C, POLR2G, POLR2H, POLR2I,
POLR2J, POLR2K, POLR2L, POLR3B, POLR3C, POLR3D, POLR3E, POLRMT, POM121, POM121C, POM121L2, POMGNT1, POMGNT2, PON2, PON3, POP1, POP5, POP7, POR, POTEF, POU2F1, POU2F2, POU3F1, POU4F1, PPA1,
PPA2, PPAN, PPARGC1A, PPARGC1B, PPAT, PPCDC, PPCS, PPFIA3, PPHLN1, PPIA, PPIB, PPIC, PPID, PPIH, PPIL2, PPIL4, PPIL6, PPIP5K2, PPM1A, PPM1G, PPM1H, PPM1K, PPM1M, PPM1N, PPOX,
PPP1CA, PPP1CB, PPP1R12A, PPP1R12C, PPP1R13L, PPP1R14B, PPP1R1B, PPP1R35, PPP1R37, PPP1R3C, PPP1R3E, PPP1R3G, PPP1R8, PPP1R9A, PPP1R9B, PPP2CA, PPP2CB, PPP2R2A, PPP2R2D, PPP2R3B, PPP2R3C, PPP2R5B, PPP2R5E, PPP3R1, PPP4R2,
PPP4R3A, PPP4R3B, PPP6C, PPP6R1, PPP6R2, PRADC1, PRAG1, PRC1, PRCP, PRDM10, PRDM2, PRDM4, PRDX4, PRDX6, PRELID2, PRELID3A, PRICKLE3, PRICKLE4, PRIM1, PRIM2, PRIMPOL, PRKAB1, PRKAB2, PRKACA, PRKAR1A,
PRKAR2A, PRKAR2B, PRKCA, PRKCE, PRKCH, PRKCQ, PRKCZ, PRKDC, PRKN, PRKRIP1, PRLHR, PRLR, PRMT1, PRMT2IP, PRMT3, PRMT6, PRMT7, PRNP, PRORP, PROS1, PROSER1, PROX1, PRP4K, PRPF18, PRPF19,
PRPF3, PRPF31, PRPF38A, PRPF40B, PRR11, PRR14L, PRR15, PRR3, PRR5, PRR5-ARHGAP8, PRR7, PRRC2A, PRRC2B, PRRG2, PRRT1B, PRSS27, PRUNE1, PRUNE2, PRXL2C, PSCA, PSD3, PSENEN, PSKH1, PSMA2, PSMA5,
PSMA6, PSMA7, PSMB1, PSMB3, PSMB4, PSMB7, PSMB9, PSMC2, PSMC3, PSMC4, PSMC5, PSMD12, PSMD3, PSMD4, PSMD5, PSMD6, PSMD9, PSME2, PSME3, PSME4, PSMF1, PSMG1, PSMG2, PSMG4, PSORS1C1,
PSPH, PSRC1, PSTK, PTBP1, PTBP3, PTCD1, PTCD3, PTCH1, PTDSS1, PTEN, PTER, PTGES2, PTGES3, PTGES3L, PTGR2, PTK2, PTK2B, PTK7, PTMA, PTMS, PTP4A2, PTPA, PTPDC1, PTPN11, PTPN12,
PTPN14, PTPN18, PTPN2, PTPN4, PTPRG, PTPRH, PTPRK, PTPRN, PTPRN2, PTPRS, PTPRU, PTRH1, PTRH2, PTRHD1, PTTG1, PTTG1IP, PUF60, PUM1, PUM2, PUM3, PURB, PURG, PUS1, PUS10, PUS3,
PUS7, PUSL1, PWP1, PWP2, PWWP3A, PXK, PXN, PXT1, PYCR1, PYCR2, PYCR3, PYGO2, PYROXD1, PYROXD2, QKI, QRSL1, QSOX1, QSOX2, QTGAL, QTRT1, R3HCC1, R3HDM1, R3HDM2, RAB10, RAB11A,
RAB11FIP1, RAB11FIP3, RAB11FIP4, RAB11FIP5, RAB12, RAB13, RAB14, RAB18, RAB27A, RAB28, RAB29, RAB2A, RAB32, RAB33B, RAB35, RAB37, RAB3C, RAB3GAP2, RAB3IL1, RAB42, RAB4A, RAB7A, RAB8A, RAB8B, RABAC1,
RABEP1, RABEP2, RABGAP1L, RABL2A, RABL2B, RABL6, RAD17, RAD18, RAD23A, RAD50, RAD51AP1, RAD51AP2, RAD51C, RAD51D, RAD54B, RAD54L, RAD9A, RAE1, RAG1, RAI14, RALB, RALBP1, RALGAPA1, RALGDS, RALY,
RAMAC, RAMP1, RANBP1, RANBP2, RANBP3, RANBP6, RANBP9, RANGAP1, RAP1GAP, RAP2B, RAP2C, RARA, RARS1, RARS2, RASA1, RASAL2, RASGRF2, RASIP1, RASL10B, RASSF1, RASSF3, RASSF5, RASSF7, RB1, RBAK,
RBAK-RBAKDN, RBBP6, RBBP9, RBFA, RBFOX2, RBL1, RBM12B, RBM15B, RBM17, RBM18, RBM19, RBM22, RBM27, RBM28, RBM33, RBM34, RBM4, RBM45, RBM48, RBM6, RBMS1, RBP4, RBPJ, RBSN, RCBTB1,
RCC1, RCC2, RCCD1, RCHY1, RCL1, RCN1, RCOR1, RCOR2, RDM1, RECQL, RECQL4, REEP4, REEP6, RELL1, RELL2, REN, REPIN1, REPS1, RER1, RERE, RESF1, RESP18, REST, REV1, REX1BD,
REXO4, REXO5, RFC1, RFC3, RFC4, RFC5, RFESD, RFLNA, RFNG, RFT1, RGL1, RGL2, RGMB, RGP1, RGPD8, RGS11, RGS12, RGS14, RGS3, RGS5, RGS6, RGS9, RHBDF1, RHBDF2, RHCE,
RHCG, RHEB, RHEBL1, RHOA, RHOB, RHOBTB2, RHOBTB3, RHOF, RHOG, RHOT2, RHPN2, RIC8A, RIDA, RIF1, RILPL2, RIMOC1, RIN1, RING1, RIOK1, RIOK3, RIOX1, RIOX2, RIPK2, RIT1, RITA1,
RLF, RLIG1, RMC1, RMDN3, RMI2, RMND1, RMP64, RNASE4, RNASEH1, RNASEH2A, RNASEH2B, RNASEH2C, RNASEK, RNASEK-C17orf49, RNASET2, RNF103, RNF111, RNF114, RNF115, RNF122, RNF123, RNF128, RNF130, RNF141, RNF145,
RNF166, RNF169, RNF19B, RNF213, RNF214, RNF24, RNF25, RNF31, RNF38, RNF40, RNF41, RNF43, RNF44, RNFT2, RNH1, RNMT, RNPEPL1, RNPS1, RO60, ROBO3, ROCK1, ROGDI, ROM1, ROMO1, ROR1,
RORA, RORC, RP2, RP9, RPA2, RPAIN, RPAP3, RPE, RPF2, RPGRIP1, RPGRIP1L, RPH3A, RPH3AL, RPL10, RPL10A, RPL12, RPL15, RPL17, RPL17-C18orf32, RPL18, RPL18A, RPL21, RPL22, RPL22L1, RPL24,
RPL27, RPL27A, RPL29, RPL31, RPL34, RPL35, RPL36, RPL36A, RPL36A-HNRNPH2, RPL37, RPL38, RPL39, RPL4, RPL41, RPL5, RPL6, RPL7, RPL7A, RPL8, RPL9, RPLP0, RPLP1, RPP21, RPP38, RPP40,
RPRD1A, RPRM, RPS10, RPS10-NUDT3, RPS12, RPS13, RPS15, RPS15A, RPS16, RPS17, RPS18, RPS19BP1, RPS2, RPS20, RPS24, RPS27, RPS27A, RPS29, RPS3A, RPS4X, RPS4Y1, RPS5, RPS6KA5, RPS6KL1, RPS7,
RPS8, RPS9, RPSA, RPTOR, RPUSD1, RPUSD2, RPUSD3, RPUSD4, RRAGA, RRAGC, RRBP1, RREB1, RRM1, RRM2, RRM2B, RRN3, RRP1, RRP12, RRP15, RRP1B, RRP7A, RRP8, RRP9, RRS1, RSBN1,
RSBN1L, RSL1D1, RSL24D1, RSRC1, RTEL1, RTEL1-TNFRSF6B, RTF1, RTF2, RTKN, RTKN2, RTN4IP1, RTN4R, RTTN, RUBCN, RUMY2, RUNDC1, RUNDC3A, RUNDC3B, RUSC1, RUSF1, RUVBL1, RUVBL2, RWDD1, RWDD2B, RWDD3,
RXFP3, RXRA, RYBP, RYK, S100A10, S100A2, S100PBP, SAAL1, SACK1D, SACK1G, SACK1H, SAE1, SAFB, SAFB2, SAMD15, SAMD4B, SAP30, SAP30L, SAR1A, SARAF, SART1, SASH1, SAT1, SAT2, SATB2,
SAXO1, SAXO2, SAXO4, SAYSD1, SBDS, SBNO2, SC5D, SCAF11, SCAI, SCAMP5, SCAND3, SCAP, SCARB2, SCD, SCFD1, SCFD2, SCG2, SCG3, SCGN, SCML2, SCN4B, SCNM1, SCNN1A, SCNN1G, SCP2,
SCPEP1, SCRIB, SCRN2, SCRN3, SCRT1, SDAD1, SDC2, SDCCAG8, SDE2, SDHA, SDHAF2, SDHAF3, SDHD, SDK2, SDSL, SEC11A, SEC11C, SEC13, SEC14L1, SEC14L5, SEC22A, SEC22C, SEC23IP, SEC24A, SEC24D,
SEC31A, SEC61A1, SEC62, SEC63, SECISBP2, SECISBP2L, SEH1L, SELENBP1, SELENOF, SELENOH, SELENOM, SELENOP, SELENOS, SELENOT, SEMA3G, SEMA4B, SEMA4C, SEMA6A, SEMA6C, SENP1, SENP3, SEPSECS, SEPTIN1, SEPTIN11, SEPTIN9,
SERF2, SERGEF, SERINC4, SERINC5, SERP1, SERPINA1, SERPINA11, SERPINA7, SERPINB1, SERPINB6, SERPINE1, SERPINF2, SET, SETBP1, SETD3, SETD4, SETD6, SETDB2, SETMAR, SEZ6, SEZ6L2, SF1, SF3A2, SF3A3, SF3B3,
SF3B6, SFI1, SFPQ, SFT2D2, SFXN4, SFXN5, SGF29, SGK1, SGK3, SGMS1, SGPP1, SGTA, SH2B1, SH2B2, SH2D4A, SH2D5, SH3BGR, SH3BGRL3, SH3BP2, SH3D19, SH3GL1, SH3KBP1, SH3RF1, SH3TC1, SH3YL1,
SHANK2, SHBG, SHC1, SHC2, SHCBP1, SHF, SHFL, SHLD2, SHMT1, SHPK, SHQ1, SIAH1, SIAH2, SIDT2, SIGIRR, SIGMAR1, SIK2, SIK3, SINHCAF, SIRAL1, SIRAL2, SIRT1, SIRT2, SIRT4, SIRT5,
SIRT6, SIX4, SKA1, SKA2, SKA3, SKIC3, SKIDA1, SKP2, SLBP, SLC12A1, SLC12A2, SLC12A6, SLC12A9, SLC13A5, SLC15A4, SLC16A1, SLC16A3, SLC16A6, SLC17A6, SLC17A7, SLC17A9, SLC18B1, SLC19A1, SLC19A2, SLC1A4,
SLC1A5, SLC20A1, SLC20A2, SLC22A23, SLC22A31, SLC22A4, SLC22A5, SLC23A2, SLC24A1, SLC25A1, SLC25A10, SLC25A12, SLC25A13, SLC25A16, SLC25A20, SLC25A23, SLC25A25, SLC25A26, SLC25A30, SLC25A32, SLC25A33, SLC25A35, SLC25A36, SLC25A39, SLC25A4,
SLC25A40, SLC25A43, SLC25A44, SLC25A45, SLC25A46, SLC25A5, SLC25A51, SLC26A2, SLC26A6, SLC27A1, SLC27A2, SLC27A5, SLC29A1, SLC2A1, SLC2A13, SLC2A4, SLC2A4RG, SLC2A6, SLC2A8, SLC2A9, SLC30A5, SLC30A6, SLC30A7, SLC31A1, SLC31A2,
SLC33A1, SLC35A2, SLC35A4, SLC35B2, SLC35B3, SLC35D1, SLC35D2, SLC35D4, SLC35E1, SLC35E2A, SLC35E3, SLC35F2, SLC35F6, SLC35H1, SLC36A1, SLC36A4, SLC37A2, SLC37A3, SLC38A12, SLC38A2, SLC38A6, SLC38A7, SLC38A9, SLC39A11, SLC39A13,
SLC39A14, SLC39A3, SLC39A6, SLC39A7, SLC39A8, SLC3A2, SLC40A1, SLC41A1, SLC41A3, SLC43A1, SLC43A2, SLC44A1, SLC45A4, SLC49A4, SLC4A7, SLC50A1, SLC51B, SLC52A2, SLC5A2, SLC5A9, SLC60A1, SLC60A2, SLC66A2, SLC66A3, SLC67A1,
SLC67A2, SLC68A1, SLC6A11, SLC6A12, SLC71A1, SLC71A2, SLC7A11, SLC7A2, SLC7A5, SLC7A6OS, SLC7A7, SLC7A9, SLC8A2, SLC9A1, SLC9A5, SLC9A6, SLC9B1, SLF1, SLIRP, SLMAP, SLTM, SLU7, SLX9, SMAD3, SMAD5,
SMAD6, SMAP1, SMARCA2, SMARCA4, SMARCAD1, SMARCC1, SMARCD2, SMC2, SMC3, SMC6, SMDT1, SMG6, SMG8, SMG9, SMIM1, SMIM12, SMIM14, SMIM19, SMIM20, SMIM29, SMIM30, SMIM7, SMIM8, SMLR1, SMN1,
SMOC1, SMOX, SMPD1, SMPD2, SMPD3, SMPDL3A, SMTN, SMURF1, SMYD2, SMYD5, SNAI1, SNAP23, SNAP47, SNAPC1, SNAPC2, SNAPC3, SNAPC4, SNAPC5, SNAPIN, SNF8, SNRNP27, SNRNP48, SNRPA, SNRPA1, SNRPB,
SNRPD1, SNRPD3, SNRPE, SNRPG, SNTB2, SNTG1, SNU13, SNX1, SNX11, SNX13, SNX17, SNX18, SNX24, SNX25, SNX29, SNX30, SNX8, SNX9, SOAT1, SOCS1, SOCS4, SOCS6, SOD2, SON, SORBS1,
SORBS2, SORBS3, SORL1, SORT1, SOS1, SOX7, SP140L, SP3, SP4, SP5, SP7, SPACA9, SPAG16, SPAG4, SPAG8, SPAST, SPATA17, SPATA20, SPATA24, SPATA4, SPATA6L, SPATA7, SPATS2L, SPC24, SPC25,
SPCS1, SPCS3, SPECC1L, SPEF1, SPG11, SPG21, SPG7, SPHK1, SPHK2, SPICE1, SPIN3, SPIN4, SPINT2, SPIRE2, SPMIP4, SPMIP6, SPNS1, SPOCD1, SPON2, SPOP, SPOUT1, SPPL2B, SPPL3, SPRED1, SPRED2,
SPRING, SPRY1, SPRYD4, SPRYD7, SPSB3, SPTBN4, SPTLC1, SPTLC2, SQLE, SQSTM1, SRA1, SRARP, SRBD1, SRCIN1, SRD5A1, SRFBP1, SRGAP1, SRGAP2C, SRGAP3, SRM, SRP14, SRP19, SRP54, SRP68, SRP9,
SRPK1, SRPRA, SRPRB, SRRD, SRRM1, SRRM3, SRRT, SRSF11, SRSF2, SRSF3, SRSF4, SRSF5, SRSF6, SRSF7, SS18L1, SSB, SSBP1, SSBP4, SSH2, SSNA1, SSR1, SSR2, SSR3, SSR4, SSRP1,
SSTR5, SSUH2, ST3GAL1, ST3GAL3, ST3GAL4, ST6GAL1, ST6GALNAC6, STAG1, STARD13, STARD3, STARD3NL, STARD4, STARD5, STARD6, STARD7, STARD9, STAT1, STAT3, STAU2, STC2, STEAP1B, STEAP2, STEAP3, STEEP1, STIL,
STIM2, STIMATE, STIMATE-MUSTN1, STIP1, STK16, STK17A, STK25, STK3, STK32C, STK33, STK36, STK4, STK40, STMN1, STMN3, STN1, STOM, STOML1, STOML2, STPG1, STRADB, STRN, STT3B, STUB1, STX10,
STX16, STX16-NPEPL1, STX18, STX2, STX6, STX7, STX8, STXBP4, STXBP5, STXBP5L, STXBP6, STYXL1, SUB1, SUDS3, SUGP1, SUGP2, SUGT1, SULT1A1, SUMF1, SUMF2, SUMO1, SUN1, SUN2, SUN3, SUPT20H,
SUPT3H, SUPT4H1, SUPT5H, SUPV3L1, SURF1, SURF2, SURF6, SUSD3, SUZ12, SVIL, SVOP, SWSAP1, SWT1, SYAP1, SYBU, SYCE3, SYCP2, SYDE2, SYMPK, SYN1, SYNDIG1L, SYNGAP1, SYNGR2, SYNJ1, SYNJ2,
SYNJ2BP, SYNJ2BP-COX16, SYNPR, SYNRG, SYP, SYPL1, SYS1, SYS1-DBNDD2, SYT14, SYT17, SYT4, SYT5, SYT8, SYTL2, SZRD1, TAB2, TACC3, TACO1, TADA1, TADA2B, TAF12, TAF13, TAF15, TAF1A, TAF1B,
TAF3, TAF4, TAF5L, TAF9, TAF9B, TAFA2, TAFA4, TAFAZZIN, TAOK2, TAOK3, TAP1, TAP2, TARBP1, TARS1, TARS2, TARS3, TAS1R1, TASOR, TASOR2, TATDN1, TATDN3, TBC1D10A, TBC1D12, TBC1D13, TBC1D15,
TBC1D16, TBC1D19, TBC1D22A, TBC1D24, TBC1D25, TBC1D31, TBC1D7, TBC1D8, TBC1D9B, TBCB, TBCC, TBCCD1, TBCD, TBCEL, TBK1, TBL1X, TBL1XR1, TBL3, TBP, TBPL1, TBR1, TBX10, TCEA1, TCEA2, TCERG1,
TCF12, TCF19, TCF25, TCF3, TCFL5, TCIRG1, TCOF1, TCP11L1, TCTA, TCTN3, TDG, TDP2, TDRD3, TDRD7, TEAD3, TEAD4, TECPR2, TECR, TEDC1, TEDC2, TEF, TEFM, TELO2, TEN1, TENT2,
TENT4A, TERF2, TERF2IP, TERT, TESC, TESK1, TET3, TEX10, TEX14, TEX2, TF, TFAM, TFAP4, TFB2M, TFDP2, TFG, TFIP11, TFPT, TFRC, TGDS, TGFB1, TGFBI, TGIF1, TGIF2, TGIF2-RAB5IF,
TGM2, TGS1, THADA, THAP10, THAP2, THAP4, THAP5, THAP6, THAP7, THBS4, THNSL1, THOC2, THOC3, THOC5, THPO, THUMPD2, THUMPD3, THYN1, TIAL1, TICAM2, TICRR, TIGAR, TIGD1, TIGD2, TIGD5,
TIGD6, TIMM10, TIMM10B, TIMM22, TIMM23, TIMM23B, TIMM29, TIMM44, TIMM50, TIMM8A, TIMM8B, TIMM9, TIMMDC1, TINF2, TIPARP, TIPE1, TIPIN, TIPRL, TIRAP, TJAP1, TJP1, TK1, TK2, TKFC, TKT,
TLCD2, TLCD3B, TLDC2, TLE1, TLE4, TLE5, TLE6, TLK1, TLK2, TLN1, TM2D2, TM2D3, TM4SF5, TM7SF2, TM9SF1, TMA16, TMA7, TMBIM6, TMC6, TMC7, TMCC2, TMCO4, TMED1, TMED10, TMED2,
TMED3, TMED4, TMED7, TMED8, TMEM101, TMEM106C, TMEM116, TMEM120A, TMEM123, TMEM126A, TMEM127, TMEM129, TMEM131L, TMEM135, TMEM138, TMEM141, TMEM144, TMEM145, TMEM147, TMEM14A, TMEM14B, TMEM14C, TMEM150A, TMEM150B, TMEM165,
TMEM169, TMEM175, TMEM177, TMEM178B, TMEM179, TMEM179B, TMEM18, TMEM181, TMEM182, TMEM184A, TMEM186, TMEM187, TMEM192, TMEM203, TMEM208, TMEM209, TMEM214, TMEM216, TMEM220, TMEM222, TMEM223, TMEM230, TMEM232, TMEM234, TMEM242,
TMEM248, TMEM250, TMEM256, TMEM256-PLSCR3, TMEM258, TMEM263, TMEM268, TMEM33, TMEM38A, TMEM39A, TMEM39B, TMEM41A, TMEM41B, TMEM42, TMEM43, TMEM44, TMEM45B, TMEM51, TMEM52, TMEM62, TMEM63B, TMEM64, TMEM68, TMEM70, TMEM80,
TMEM82, TMEM91, TMEM97, TMEM98, TMPPE, TMTC2, TMTC3, TMTC4, TMUB1, TMX1, TMX3, TNFAIP3, TNFRSF10A, TNFRSF10B, TNFRSF10D, TNFRSF14, TNFRSF19, TNFRSF21, TNIP1, TNIP2, TNK1, TNKS2, TNPO1, TNPO2, TNRC18,
TNRC6B, TOB2, TOGARAM1, TOM1, TOM1L1, TOMM22, TOMM34, TOMM5, TOMM6, TONSL, TOP1, TOP3B, TOPBP1, TOR1A, TOR1AIP1, TOR1AIP2, TOR3A, TOR4A, TP53, TP53BP1, TPCN2, TPD52L2, TPGS2, TPH2, TPI1,
TPM3, TPPP, TPRA1, TPRG1L, TPRKB, TPRN, TPST1, TPX2, TRA2B, TRABD2B, TRADD, TRAF1, TRAF6, TRAF7, TRAFD1, TRAK2, TRAP1, TRAPPC14, TRAPPC2L, TRAPPC6A, TRAPPC6B, TRAPPC9, TRDMT1, TREX1, TREX2,
TRIAP1, TRIB1, TRIB3, TRIM16, TRIM2, TRIM26, TRIM28, TRIM33, TRIM35, TRIM36, TRIM37, TRIM4, TRIM44, TRIM47, TRIM5, TRIM52, TRIM67, TRIM69, TRIM8, TRIP10, TRIP11, TRIP13, TRIP4, TRIQK, TRIR,
TRIT1, TRMO, TRMT1, TRMT10B, TRMT10C, TRMT1L, TRMT2A, TRMT44, TRMT5, TRMT6, TRMT61A, TRMT61B, TRNAU1AP, TRPC4AP, TRPC7, TRPM4, TRPT1, TRUB2, TSC1, TSC22D1, TSEN15, TSEN2, TSEN34, TSEN54, TSFM,
TSGA10, TSKU, TSLIG2, TSLIG3B, TSLIG3C, TSN, TSPAN10, TSPAN3, TSPAN4, TSPAN9, TSPYL2, TSR1, TSR3, TSTD3P, TTC1, TTC12, TTC16, TTC21A, TTC21B, TTC27, TTC28, TTC33, TTC4, TTC7A, TTC8,
TTC9C, TTF1, TTF2, TTI2, TTL, TTLL1, TTLL11, TTLL12, TTLL13, TTLL4, TTLL9, TTPAL, TTR, TTYH3, TUBA1B, TUBA1C, TUBB, TUBB2A, TUBB4B, TUBG2, TUBGCP2, TUBGCP3, TUBGCP5, TUBGCP6, TUFM,
TULP3, TULP4, TUSC2, TUT1, TUT4, TVP23B, TVP23C, TWF1, TWNK, TXLNA, TXLNG, TXN, TXNDC12, TXNDC15, TXNDC9, TXNIP, TXNL4A, TXNRD1, TXNRD2, TYMP, TYMS, TYSND1, TYW3, U2AF1L4, U2SURP,
UACA, UBA1, UBA2, UBA5, UBA52, UBA6, UBAC1, UBALD1, UBAP2L, UBE2A, UBE2B, UBE2C, UBE2D1, UBE2D3, UBE2D4, UBE2G1, UBE2G2, UBE2L3, UBE2N, UBE2Q1, UBE2R2, UBE2S, UBE2V2, UBE2Z, UBE3D,
UBE4A, UBFD1, UBIAD1, UBL5, UBL7, UBP1, UBQLN1, UBQLN4, UBR1, UBR2, UBR4, UBR5, UBR7, UBTD1, UBTF, UBXN1, UBXN11, UBXN2A, UBXN2B, UBXN7, UCHL3, UCHL5, UCK1, UCKL1, UCP2,
UEVLD, UFD1, UFL1, UFSP2, UGDH, UGGT1, UGGT2, UGT2A3, UGT2B10, UGT2B4, UHRF2, ULK3, ULK4, UMPS, UNC119, UNC13A, UNC45A, UNC50, UNC79, UNC80, UNC93B1, UNG, UNKL, UPF1, UPF2,
UPK2, UPP1, UQCC1, UQCC4, UQCC5, UQCC6, UQCR10, UQCR11, UQCRC1, URB1, URB2, URGCP, URI1, UROD, USB1, USF2, USO1, USP10, USP13, USP14, USP18, USP19, USP2, USP20, USP22,
USP24, USP25, USP3, USP32, USP34, USP36, USP37, USP39, USP4, USP40, USP42, USP47, USP49, USP53, USP54, USP7, USP8, USP9X, USPL1, UTP11, UTP14A, UTP15, UTP18, UTP20, UTP25,
UTP3, UTP4, UXS1, VAC14, VAMP4, VAMP7, VANGL1, VARS1, VASN, VAV2, VAX2, VBP1, VCF1, VCPKMT, VDAC2, VDAC3, VEGFA, VEGFB, VEZF1, VGF, VGLL4, VIP, VIRMA, VMA12, VMA22,
VMAC, VMP1, VNN3P, VPS11, VPS13C, VPS13D, VPS16, VPS18, VPS25, VPS26B, VPS28, VPS33A, VPS33B, VPS35, VPS35L, VPS37C, VPS37D, VPS39, VPS50, VPS52, VPS53, VPS72, VPS8, VRK1, VRK2,
VRK3, VRTN, VSIG10, VSIR, VSNL1, VTA1, VTN, VWA7, VWA8, VWC2L, WAPL, WARS1, WAS, WASHC2A, WASHC2C, WASHC4, WASL, WDFY1, WDFY2, WDFY3, WDHD1, WDR1, WDR11, WDR18, WDR20,
WDR24, WDR25, WDR26, WDR27, WDR3, WDR31, WDR36, WDR4, WDR43, WDR45, WDR45B, WDR46, WDR47, WDR53, WDR55, WDR6, WDR70, WDR74, WDR77, WDR81, WDR82, WDR89, WDR90, WFDC3, WFS1,
WHAMM, WHR1, WIPF2, WIPI1, WIPI2, WIZ, WNK1, WNT2B, WRAP53, WRAP73, WWC1, WWC2, WWOX, WWP2, XKR9, XPC, XPNPEP1, XPO1, XPO5, XPO6, XPR1, XRCC2, XRCC3, XRN2, XTBD1,
XXYLT1, XYLB, YAE1, YAF2, YAP1, YARS1, YBEY, YBX1, YBX3, YDJC, YIF1A, YIF1B, YIPF2, YIPF3, YIPF4, YIPF6, YJU2, YJU2B, YKT6, YLPM1, YME1L1, YOD1, YPEL1, YPEL2, YPEL3,
YPEL5, YRDC, YTHDC1, YTHDF1, YTHDF2, YWHAE, YWHAG, YWHAH, YWHAZ, YY1, ZAR1L, ZBBX, ZBED6, ZBTB11, ZBTB21, ZBTB22, ZBTB24, ZBTB34, ZBTB35, ZBTB38, ZBTB4, ZBTB42, ZBTB44, ZBTB45, ZBTB49,
ZBTB9, ZC2HC1A, ZC3H10, ZC3H11A, ZC3H12A, ZC3H3, ZC3H4, ZC3H7A, ZC3H7B, ZC3HAV1L, ZC3HC1, ZCCHC10, ZCCHC2, ZCCHC4, ZCCHC7, ZCCHC8, ZCCHC9, ZCWPW1, ZDHHC16, ZDHHC23, ZDHHC5, ZDHHC7, ZDHHC8, ZER1, ZFAND1,
ZFAND2A, ZFAND6, ZFAT, ZFP69, ZFP69B, ZFP82, ZFP90, ZFP91, ZFP91-CNTF, ZFPL1, ZFPM1, ZFR, ZFR2, ZFTRAF1, ZFYVE1, ZFYVE16, ZFYVE21, ZFYVE27, ZFYVE28, ZFYVE9, ZGPAT, ZHX2, ZHX3, ZKSCAN1, ZKSCAN3,
ZKSCAN5, ZKSCAN8, ZMAT2, ZMAT5, ZMIZ1, ZMPSTE24, ZMYM6, ZMYND11, ZMYND12, ZMYND19, ZNF10, ZNF107, ZNF112, ZNF114, ZNF117, ZNF121, ZNF138, ZNF142, ZNF143, ZNF146, ZNF148, ZNF16, ZNF18, ZNF180, ZNF181,
ZNF184, ZNF202, ZNF205, ZNF211, ZNF212, ZNF217, ZNF227, ZNF236, ZNF248, ZNF26, ZNF260, ZNF263, ZNF266, ZNF268, ZNF273, ZNF274, ZNF277, ZNF28, ZNF280B, ZNF280D, ZNF282, ZNF286A, ZNF292, ZNF296, ZNF3,
ZNF300, ZNF317, ZNF319, ZNF32, ZNF320, ZNF321P, ZNF324, ZNF324B, ZNF326, ZNF331, ZNF333, ZNF335, ZNF337, ZNF34, ZNF350, ZNF354B, ZNF358, ZNF382, ZNF383, ZNF385A, ZNF391, ZNF395, ZNF397, ZNF398, ZNF41,
ZNF410, ZNF419, ZNF420, ZNF425, ZNF426, ZNF432, ZNF439, ZNF440, ZNF441, ZNF443, ZNF444, ZNF446, ZNF45, ZNF451, ZNF468, ZNF473, ZNF48, ZNF483, ZNF484, ZNF485, ZNF487, ZNF490, ZNF491, ZNF496, ZNF500,
ZNF501, ZNF507, ZNF510, ZNF511, ZNF511-PRAP1, ZNF512B, ZNF517, ZNF519, ZNF525, ZNF529, ZNF530, ZNF543, ZNF544, ZNF549, ZNF550, ZNF551, ZNF554, ZNF555, ZNF556, ZNF557, ZNF558, ZNF562, ZNF565, ZNF567, ZNF57,
ZNF580, ZNF581, ZNF583, ZNF584, ZNF585B, ZNF587, ZNF587B, ZNF589, ZNF593, ZNF594, ZNF596, ZNF600, ZNF605, ZNF606, ZNF609, ZNF610, ZNF615, ZNF616, ZNF621, ZNF622, ZNF623, ZNF624, ZNF638, ZNF639, ZNF641,
ZNF652, ZNF658, ZNF66, ZNF664, ZNF682, ZNF684, ZNF688, ZNF695, ZNF696, ZNF7, ZNF70, ZNF706, ZNF707, ZNF714, ZNF721, ZNF724, ZNF746, ZNF749, ZNF76, ZNF761, ZNF763, ZNF765, ZNF77, ZNF771, ZNF773,
ZNF775, ZNF778, ZNF782, ZNF79, ZNF790, ZNF791, ZNF805, ZNF808, ZNF813, ZNF816, ZNF821, ZNF827, ZNF83, ZNF830, ZNF841, ZNF843, ZNF846, ZNF850, ZNF875, ZNF891, ZNF90, ZNF92, ZNFX1, ZNG1A, ZNG1B,
ZNG1C, ZNG1E, ZNG1F, ZNHIT1, ZNHIT2, ZNHIT3, ZNHIT6, ZNRD2, ZNRF2, ZNRF3, ZPR1, ZRANB3, ZSCAN12, ZSCAN16, ZSCAN2, ZSCAN25, ZSCAN30, ZSCAN31, ZSCAN9, ZSWIM1, ZSWIM3, ZSWIM4, ZSWIM9, ZUP1, ZWILCH,
ZXDC, ZYG11A, ZYG11B, ZZEF1
